Organism: Homo sapiens
Source: Harmonizome dataset DisGeNET Gene-Disease Associations
Set type: disease
Association: gene-disease associations curated from genetic association studies
Measurement: genetic association by data aggregation from genome-wide association and other genetic association studies

Genes (200):
SPP1, F11R, CPS1, IL1A, NDUFS7, GCLC, TNF, NOD2, CAT, TIRAP, TFF1, NCAM1, PRODH, ARG1, MAP3K5, DIABLO, BANP, HGF, SIGIRR, PIK3CA, PPP1R12A, TNFAIP3, CTNNB1, NOD1, MPO,
TLR4, SFTPC, ACACB, MYL12B, VPS11, PTGER2, CLDN3, NOS2, PPP1R2C, IRF5, CRHR2, DEFB103B, LXN, TLR9, P4HB, ACTB, DNASE1, CRHR1, OCLN, LGI1, CLDN2, CXCR2, IL4R, REN, FLT1,
CASP3, MUC3A, IRAK4, MT-CO2, BCL2, XBP1, NR1I2, FCN1, CLDN4, GSTP1, DEFB4B, TGFB2, IL22, ATG7, ABO, ITGAE, CCR9, ACTA1, HIF1A, IL10, MMP3, IL17F, KRT20, CD14, IRF6,
IL5, SLC25A10, HMGB1, NOS3, IL17A, DCDC2, SLC10A2, CAV1, PCSK1, ADCY4, EGF, IL6, CTLA4, ROS1, MBL2, PIK3CD, ASCL1, DEFB4A, IGF1, CASP1, MIF, IRAK1, FABP1, CCL3, MUC2,
ATG16L1, CXCL1, CHDH, NOS1, ACE, SELE, SMAD2, PPP1R14A, FOXA1, IL11, CXCL12, DEFA5, SOD2, BNIP3, HMOX1, NFKB1, PIK3CB, IL1RN, MSC, ALB, RAG1, NLRP3, IFNB1, VEGFA, TOLLIP,
GM2A, ASL, CRP, IL18, PIK3CG, NFE2L2, TRIM21, SPAG11A, MFGE8, NQO1, WNT7B, NFKBIA, ROCK1, IFNG, KDR, IL1B, CD163, CXCL5, SPAG11B, ICAM1, ARRB2, GOT2, DEFB103A, AIF1, IL23A,
CCL2, IL33, PTGS2, VIP, SLC6A4, PDCD1, SELL, DEFA6, STAT3, BECN1, CHRM3, PCNA, FABP6, S100A12, IL13, TMPRSS11A, TFF3, TPH1, MYL12A, LGR5, GLRX, IRAK3, CXCL8, TLR2, IL4,
TFF2, EGFR, RETN, LY96, SMAD7, HBEGF, LIAT1, IL23R, EPO, IKBKG, ALAS2, PCSK2, CCL25, TIMP1, MYD88, SOX9, THBD, RORC, FCGRT, TGFB1, FABP2, PPARG, MAPK8, FOXP3, TSPO

Gene set: Necrotizing Enterocolitis In Fetus Or Newborn
Link: https://www.disgenet.org/browser/0/1/0/C4082937
